regulation of interleukin-18 production
Homo sapiens, Harmonizome dataset GO Biological Process Annotations 2023

Any process that modulates the frequency, rate, or extent of interleukin-18 production. (Gene Ontology, GO_0032661)

Link: http://amigo.geneontology.org/amigo/term/GO_0032661
Set type: biological process
Association: gene-biological process associations from curated gene annotations
Measurement: association by literature curation

Genes (9):
CASP1, CD84, DHX9, GBP5, IL10, NLRP12, NLRP9, TLR2, TLR9
